Organism: Mus musculus
Source: miRecords validated targets

Validated targets (2):
- Hif1a (hypoxia inducible factor 1, alpha subunit): PMID 19265035
- Sirt1 (sirtuin 1): PMID 19265035

microRNA: mmu-miR-199a-5p
